Gene list: TG(20:4(5Z,8Z,11Z,14Z)/20:4(5Z,8Z,11Z,14Z)/22:4(7Z,10Z,13Z,16Z))
Species: Homo sapiens
Database: Harmonizome dataset HMDB Metabolites of Enzymes
Link: http://www.hmdb.ca/metabolites/HMDB54223
Set type: metabolite
Association: protein-metabolite associations by manual literature curation
Measurement: association by literature curation

Genes (34):
APOA1 APOA4 APOA5 APOB APOC3 APOE CD36 CEL CES1 CETP CPT1A CPT1B CPT2 DGAT1 DGAT2 LIPA LIPC LIPE LIPF LIPG LPL MGLL MOGAT1 MOGAT2 MOGAT3
MTTP P4HB PLB1 PNLIP PNLIPRP1 PNLIPRP2 PNPLA3 PNPLA4 SLC27A1
